Organism: Homo sapiens
Source: Enrichr library ARCHS4 Kinases Coexp
Set type: genes whose expression correlates most with the named gene across public RNA-seq samples
Resource: http://amp.pharm.mssm.edu/archs4

Genes (299):
AAK1, ACSL6, ADAM11, ADAM22, ADAM23, ADCY1, ADCY5, AGAP2, AK5, AKAP11, AMIGO1, ANK2, ANK3, ANO3, APBA1, APBA2, APBB1, APLP1, ARAP2, ARHGEF9, ARNT2, ARPP21, ATM, ATP1A3, ATP2B2,
ATP2B3, ATP6V1G2, ATP8A1, ATP9A, ATRNL1, B3GAT1, BCL11B, BLTP1, BRSK1, BSN, C4orf50, CA11, CACNA1E, CACNA1I, CACNB4, CADM2, CADM3, CALM1, CALM3, CALN1, CAMK2A, CAMK2B, CAMKK2, CBLN1, CBLN3,
CD28, CD5, CDR1, CEND1, CHL1, CHN1, CLCN4, CLIP3, CLSTN3, CLVS2, CNKSR2, CNTN1, CNTNAP1, CNTNAP4, CPLX1, CPLX2, CRTC1, CSRNP3, CTNNA2, CYFIP2, DCLK1, DGKB, DGKH, DGKI, DIRAS2,
DLG2, DLG4, DLGAP1, DNAJC6, DNM1, DNM3, DOCK3, DRD1, ENO2, EPB41L1, ETS1, EVL, FAIM2, FAM131B, FAT3, FRMPD4, FRRS1L, FUT9, FYB1, GABBR1, GABRA1, GABRA4, GABRA6, GABRD, GABRG1,
GAS7, GDI1, GIMAP5, GNAO1, GNG7, GPR158, GPR88, GPRASP1, GRIA2, GRIN1, GRIN2A, GRIN2B, GRIN2C, GRM4, GRM5, GUCY1A2, GVINP1, GXYLT1P3, HERC1, HIVEP2, HPCA, HPCAL4, HSPA12A, IDS, IL13,
IL4, IL5, INPP4A, IPCEF1, IQSEC1, IQSEC3, ITK, ITPKB, JAKMIP1, JPH3, JPH4, KBTBD11, KCNA1, KCNA2, KCNAB1, KCNC1, KCNC2, KCNH1, KCNJ9, KCNQ2, KCNT1, KIAA0513, KIAA1549L, KIF1A, KIF1B,
KIF3C, KIF5A, KIF5C, KLC1, LEF1, LGI3, LMTK3, LONRF2, LRRC7, LRTM2, MAP1A, MAP2, MAPK8IP2, MAPT, MCF2L, MDGA1, MTURN, MYCBP2, MYO5A, MYT1L, NAP1L2, NAPB, NCDN, NCS1, NDFIP1,
NDRG4, NGEF, NMNAT2, NPTX1, NPTXR, NRXN2, NRXN3, NSD3, NSG2, NTRK3, NXPH3, OLFM1, OPCML, PACSIN1, PCDHGC5, PCLO, PDE1B, PDZD4, PHF24, PHYHIP, PI4KA, PIK3IP1, PIK3R1, PLCB1, PNMA8B,
PPFIA4, PPP2R2B, PPP2R2C, PPP3R1, PREPL, PRKACB, PRKCB, PRRT2, PSD, PSD3, PTPN5, PTPRD, RAB11FIP4, RAB3A, RAB6B, RAPGEF4, RAPGEF5, RASGRF1, RASGRF2, RASGRP1, RBFOX1, RBFOX3, RCAN2, RGS7BP, RGS8,
RIMS1, RIMS3, RP3-403A15.5, RP5-1187M17.10, RPH3A, RUNDC3A, SARAF, SCAMP5, SCN2B, SCN4B, SCN8A, SECISBP2L, SEPTIN3, SEPTIN4, SERINC1, SGIP1, SH3GL2, SLC12A5, SLC17A7, SLC1A2, SLC22A17, SLC24A2, SLC4A10, SLC6A17, SLC6A7,
SLC8A2, SNAP25, SNAP91, SNCB, SNPH, SPOCK2, SPTAN1, SPTBN4, ST8SIA3, STMN3, STX1B, STXBP1, STXBP5L, SULT4A1, SV2A, SV2B, SYN1, SYN2, SYNDIG1L, SYNE1, SYNGR1, SYNJ1, SYNPR, SYP, SYT1,
SYT11, SYT2, TCF7, TIAM1, TMEM151B, TMEM178A, TMEM59L, TMOD2, TPPP, TRAV1-2, TRBV4-2, TRIM2, TRMT9B, TSPYL4, TTBK1, TTLL7, TUBB4A, UNC13A, UNC13C, UNC80, VAMP2, VSNL1, ZBTB18, ZNF365

Gene list: CAMK4 human kinase ARCHS4 coexpression
